Organism: Mus musculus
Source: Mouse Genome Informatics, Mammalian Phenotype annotations of single-gene genotypes

Genes whose perturbation gives this phenotype (1):
- Slitrk6 (SLIT and NTRK-like family, member 6): Slitrk6<tm1.1Jaru>/Slitrk6<tm1.1Jaru> PMID:21298075

Phenotype: abnormal vertical vestibuloocular reflex
any anomaly in the nystagmus or deviation of the eyes in response to stimulation along the vertical axis of the vestibular system
Identifier: MP:0011041
Parent terms: is a abnormal vestibuloocular reflex
